microRNA set: astrocyte differentiation (GO:0048708)
Species: Rattus norvegicus
Database: miEAA, GO Annotations indirect mature

microRNAs (6):
- rno-miR-34a-5p
- rno-miR-124-3p
- rno-let-7d-3p
- rno-miR-17-5p
- rno-miR-34a-3p
- rno-miR-98-5p
